Organism: Caenorhabditis elegans
Source: WormBase phenotype annotations

Genes whose perturbation gives this phenotype (33):
- eri-3 (Reverse transcriptase domain-containing protein): (allele) WBPaper00035199; (allele) WBPaper00038150; (allele) WBPaper00044616
- ergo-1 (Piwi domain-containing protein;Piwi-like protein ergo-1): (allele) WBPaper00035199; (allele) WBPaper00044603
- lsy-2 (Zinc finger protein lsy-2): (allele) WBPaper00046889
- itr-1 (Inositol 1,4,5-trisphosphate receptor itr-1): (allele) WBPaper00046355
- Y38F2AR.28: (allele) WBPaper00038150
- daf-7 (Dauer larva development regulatory growth factor daf-7): (allele) WBPaper00026769
- eri-7: (allele) WBPaper00038150; (allele) WBPaper00044603
- rnp-2 (RRM domain-containing protein): (allele) WBPaper00054464
- Y38F2AR.25: (allele) WBPaper00038150
- T23G7.2 (Calcineurin-like phosphoesterase domain-containing protein): (allele) WBPaper00027135
- age-1 (Phosphatidylinositol 3-kinase age-1): (allele) WBPaper00026769
- prg-1 (Piwi-like protein 1): (allele) WBPaper00044603
- dcr-1 (Death-promoting deoxyribonuclease): (allele) WBPaper00035199
- lin-15B (Protein lin-15B): (allele) WBPaper00027135
- gtsf-1 (CHHC U11-48K-type domain-containing protein): (allele) WBPaper00054528
- nrde-3: (allele) WBPaper00044603
- met-2 (Histone-lysine N-methyltransferase met-2): (allele) WBPaper00050993
- eri-9 (Zc3h12a-like Ribonuclease NYN domain-containing protein): (allele) WBPaper00035199
- eri-1 (3'-5' exonuclease eri-1): (allele) WBPaper00032049; (allele) WB:WBVar00088956
- egl-8 (1-phosphatidylinositol 4,5-bisphosphate phosphodiesterase;1-phosphatidylinositol 4,5-bisphosphate phosphodiesterase beta egl-8;Phosphoinositide phospholipase C): (allele) WBPaper00046355
- alg-1 (Protein argonaute-1): (allele) WBPaper00044603
- eri-6: (allele) WBPaper00038150; (allele) WBPaper00044603
- eri-11: (allele) WBPaper00038150
- rrf-3 (RNA-directed RNA polymerase): (allele) WBPaper00027135; (allele) WBPaper00035199; (allele) WBPaper00044616
- lin-35 (Retinoblastoma-like protein homolog lin-35): (allele) WBPaper00027135
- lin-15: (allele) WBPaper00027135
- dpl-1 (Transcription factor dpl-1): (allele) WBPaper00027135
- lin-9 (Protein lin-9): (allele) WBPaper00027135
- eri-5 (Protein kinase domain-containing protein;Tudor domain-containing protein): (allele) WBPaper00027057; (allele) WBPaper00038150
- eri-12: (allele) WBPaper00044603
- hsp-6 (Heat shock protein hsp-6): (allele) WBPaper00060692
- lin-15A (Protein lin-15A): (allele) WBPaper00027135
- daf-2 (Insulin-like receptor subunit beta;Protein kinase domain-containing protein;receptor protein-tyrosine kinase): (allele) WBPaper00026769

Phenotype: RNAi enhanced
Animals show increased susceptibility to gene silencing triggered by double stranded RNA (RNAi), compared to control.
Identifier: WBPhenotype:0001258
Parent terms: is a RNAi response variant
